# PMC5398979 F2

Organism: Homo sapiens
Source: Enrichr library PFOCR Pathways 2023
Set type: genes read from a pathway figure of a published paper
Resource: https://pfocr.wikipathways.org/

Genes (15):
RB1 MDM2 CDKN2C NF1 BRAF CDK6 PTEN TP53 PDGFRA EGFR MET CDKN2B CDKN2A MDM4 CDK4

Study: PMC5398979
